sensitive to camphor
Schizosaccharomyces pombe, PomBase single-locus phenotype annotations

A phenotype observed in the vegetative growth phase of the life cycle in which cells show increased sensitivity to camphor. Cells stop growing (and may die) at a concentration of camphor that allows wild type cells to grow.

Identifier: FYPO:0007152
Synonyms: hypersensitive to camphor; sensitive to camphor during vegetative growth
Parent terms: is a increased sensitivity to chemical during vegetative growth

Genes whose perturbation gives this phenotype (1):
- sod1 (superoxide dismutase Sod1): sod1delta (deletion, cell growth assay) PMID:30931102
